BCL11B (BCL11 transcription factor B)
Homo sapiens, ChEA3 tissue library, cervix

Content: genes co-expressed with the factor in samples of this tissue

Co-expressed genes (300):
CD40, OSTF1, RAC2, SYK, PRF1, SYTL1, SH2B3, RNF144B, RGS10, ETV6, STEAP2, THBD, CD2, SUSD6, SH3BGRL3, CORO1A, FRMD4B, ELF1, GNA15, DHRS7, FYB1, BCL11A, CD22, CD1B, FAM111A,
GMFB, MREG, SEC23B, COMMD8, CLDND1, SAMHD1, PFKFB3, CTSH, LCK, IL1RAP, RGS12, INAVA, HLA-DPA1, SHROOM4, CD74, ETS1, SORL1, CSF2RB, NEDD4L, CNOT6L, DSE, SEMA6B, TAPBP, UBE2N, NRIP3,
MTND6P9, RAP2B, IKZF2, WDFY4, TSPAN14, NUMB, FMN1, HS3ST1, GPR132, THEMIS2, UPP1, S100B, SLC15A3, ITGB2, ADAM19, NRG1, LSM6, SIRPA, PRKCH, TXNDC9, PTPN1, ARHGDIB, ARPC2, MAPK13, PRXL2C,
CEP15, GPR141, FAT2, TMEM163, TRBC1, EHF, AK6, DEF6, SH2D1A, CHIC2, STAP2, PDCD10, GLTP, CD3D, IL1RN, FLI1, MICALL1, XDH, IRF5, PRRG4, NFKB1, MAP3K13, LAMTOR3, CDH17, CA2,
TNFRSF1B, CRYBG1, RAPGEF5, TTC9, HLA-B, MTSS1, MACC1, ATP8B1, IL2RB, PRKAG2, KRT19, GNG10, ICOS, NIPSNAP3A, DHRS3, GALNT14, PECAM1, SPRR2D, MMP9, ABHD13, NCALD, IFNGR1, RPL36AP13, BLOC1S2, ZNF880,
PARVG, ACSS1, LRP12, GSAP, DYSF, AC019109.1, DAPP1, STK4, STK17B, ARHGAP9, GZMA, CSTA, TMCC3, GPM6A, SPINT1, RP11-691N7.6, GPR171, TMEM154, BIRC2, RGS18, POU2F2, SERPINA1, HLA-DMB, TRAT1, MMP19,
KRT5, ZHX2, GJB2, SNRPB2, CMTM7, RASGRP4, CSF1R, MAEA, RPS27AP2, ATP6V1D, EPHA1, ABRACL, MYL12B, SYPL1, SERPINB8, CXCL16, TMEM71, ANXA1, IL22, CXCL14, SELENOT, F11R, DLL1, SKAP2, CXCL13,
ZNF302, C1orf167, TACSTD2, VPS29, EFNB1, IL10RA, SPINT2, BMP2K, SCP2, LAD1, IKZF1, CD300A, PDCL3, GNLY, AC019181.3, PRRG3, SEMA4A, GBP6, SCFD1, GALC, SUMO1, CD4, APOL1, FRG1JP, FOLR2,
FERMT3, TRAF1, ACER1, LCP2, JMJD7, PLSCR1, SDHD, SEC62, TBXAS1, DNAJB6, CHRNB1, SFR1, DUSP11, POMP, RPL10P5, H3-3B, GM2A, APOOL, RIN3, FGD2, CYTH4, RGS1, CEACAM1, NPC2, LGALS8,
CALCRL, KLRB1, SERPINB9, KCNJ15, FRG1EP, DSC3, ST8SIA4, DUSP6, B3GNT5, NIPAL3, SOX7, ARHGAP25, ACTR3, RP11-7F17.1, FYTTD1, SLAMF6, KCNJ2, ITM2A, STK10, XKR6, APOL3, RAMAC, TYROBP, PTPRC, PKIB,
KLF6, RP11-745O10.4, NAMPTP1, RPL12P38, CALM2, SEC61G, TP63, ZPR1, LAPTM5, NDUFA5, AREG, RPL21P131, TMEM176B, RP11-118F2.2, ARPC5, MAPRE1, JAML, CCR6, XIAP, MDFI, ANKRD12, NAMPT, CHST7, ARL4C, ARPC3,
MAST4, FUT8, ADGRF1, AMPD3, RPL17P41, LIMS1, FABP5, NLRP3, LST1, RPL15P18, SPRR1B, MB21D2, GRHL2, CDC42, RAB7B, LAMP2, CD58, NEK6, PILRA, FKBP15, CFAP300, PDCD1, PIK3R1, RPL35P4, G0S2
